Organism: Homo sapiens
Source: GenCC gene-disease validity submissions

Genes (2):
- NOTCH2NLA (notch 2 N-terminal like A): limited (autosomal dominant, PanelApp Australia) PMID:31332381
- NOTCH2NLC (notch 2 N-terminal like C): supportive (autosomal dominant, Orphanet) PMID:31178126

Disease: neuronal intranuclear inclusion disease
Identifier: MONDO:0011327
